PI-3K cascade:FGFR2 R-HSA-5654695
Homo sapiens, Enrichr library Reactome 2022

Set type: genes taking part in a curated pathway
Resource: https://reactome.org/download-data

Genes (23):
- FGF1 (fibroblast growth factor 1)
- FGF10 (fibroblast growth factor 10)
- FGF13 (fibroblast growth factor 13)
- FGF16 (fibroblast growth factor 16)
- FGF17 (fibroblast growth factor 17)
- FGF18 (fibroblast growth factor 18)
- FGF20 (fibroblast growth factor 20)
- FGF22 (fibroblast growth factor 22)
- FGF23 (fibroblast growth factor 23)
- FGF3 (fibroblast growth factor 3)
- FGF4 (fibroblast growth factor 4)
- FGF5 (fibroblast growth factor 5)
- FGF6 (fibroblast growth factor 6)
- FGF7 (fibroblast growth factor 7)
- FGF8 (fibroblast growth factor 8)
- FGF9 (fibroblast growth factor 9)
- FGFR2 (fibroblast growth factor receptor 2)
- FRS2 (fibroblast growth factor receptor substrate 2)
- GRB2 (growth factor receptor bound protein 2)
- PIGU (phosphatidylinositol glycan anchor biosynthesis class U)
- PIK3CA (phosphatidylinositol-4,5-bisphosphate 3-kinase catalytic subunit alpha)
- PIK3R1 (phosphoinositide-3-kinase regulatory subunit 1)
- PTPN11 (protein tyrosine phosphatase non-receptor type 11)
